ischemia
Homo sapiens, Alliance of Genome Resources disease annotations

A vascular disease that is characterized by a restriction in blood supply to tissues.

Identifier: DOID:326
Synonyms: ischemias
Parent terms: is a vascular disease; is a Pathologic Processes
Child terms with annotated genes: limb ischemia (16); retinal ischemia (7); brain ischemia (576); Reperfusion Injury (230); Myocardial Ischemia (477)
Further genes annotated only to more specific terms: 705
Evidence codes: IAGP association of genotype and phenotype; IDA direct assay; IEA electronic annotation; IEP expression pattern; IMP mutant phenotype

Associated genes (327):
- ABAT: implicated via orthology, IEA based on Abat (Rno)
- ABCC5 (ATP binding cassette subfamily C member 5): marker via orthology, IEA based on Abcc5 (Rno)
- ABCG2: marker via orthology, IEA based on Abcg2 (Rno)
- ACE: marker via orthology, IEA based on Ace (Rno)
- ADCYAP1: marker via orthology, IEA based on Adcyap1 (Rno)
- ADCYAP1R1: marker via orthology, IEA based on Adcyap1r1 (Rno)
- ADGRL1: marker via orthology, IEA based on Adgrl1 (Rno)
- ADGRL3: marker via orthology, IEA based on Adgrl3 (Rno)
- ADIPOQ (adiponectin, C1Q and collagen domain containing): implicated via orthology, IEA based on Adipoq (Rno)
- ADM: marker via orthology, IEA based on Adm (Rno)
- ADNP: implicated via orthology, IEA based on Adnp (Rno)
- ADORA2A: implicated via orthology, IEA based on Adora2a (Rno)
- ADRB1: implicated via orthology, IEA based on Adrb1 (Rno)
- ADRB2: implicated via orthology, IEA based on Adrb2 (Rno)
- AGER: marker via orthology, IEA based on Ager (Rno)
- AGT (angiotensinogen): marker via orthology, IEA based on Agt (Rno)
- AGTR2: implicated via orthology, IEA based on Agtr2 (Rno)
- AHR: marker via orthology, IEA based on Ahr (Rno)
- AIF1 (allograft inflammatory factor 1): marker via orthology, IEA based on Aif1 (Rno)
- AKT2: implicated via orthology, IEA based on Akt2 (Rno)
- ALB (albumin): marker via orthology, IEA based on Alb (Rno)
- ALDOA: marker via orthology, IEA based on Aldoa (Rno)
- ALOX12: marker via orthology, IEA based on Alox12 (Rno)
- ALOX5: marker via orthology, IEA based on Alox5 (Rno)
- ANG: marker via orthology, IEA based on Ang (Rno)
- ANGPT1: implicated, IMP PMID:19885826
- ANGPT2: implicated via orthology, IEA based on Angpt2 (Rno)
- ANXA1: marker via orthology, IEA based on Anxa1 (Rno)
- AOC3: implicated via orthology, IEA based on Aoc3 (Rno)
- APAF1: marker via orthology, IEA based on Apaf1 (Rno)
- APEX1: marker via orthology, IEA based on Apex1 (Rno)
- AQP4: marker via orthology, IEA based on Aqp4 (Rno)
- ARG1: marker via orthology, IEA based on Arg1 (Rno)
- ARID1B: implicated via orthology, IEA based on Arid1b (Rno)
- ASL: marker via orthology, IEA based on Asl (Rno)
- ASS1: marker via orthology, IEA based on Ass1 (Rno)
- ATG5: marker via orthology, IEA based on Atg5 (Rno)
- ATP5F1D: marker via orthology, IEA based on Atp5f1d (Rno)
- BAD: marker via orthology, IEA based on Bad (Rno)
- BAG1: implicated via orthology, IEA based on Bag1 (Rno)
- BAG3: marker via orthology, IEA based on Bag3 (Rno)
- BAX: marker via orthology, IEA based on Bax (Rno)
- BDNF: marker via orthology, IEA based on Bdnf (Rno)
- BECN1: marker via orthology, IEA based on Becn1 (Rno)
- BID: implicated via orthology, IEA based on Bid (Rno)
- BIRC5: implicated via orthology, IEA based on Birc5 (Rno)
- BMP6: marker via orthology, IEA based on Bmp6 (Rno)
- BMPR2: marker via orthology, IEA based on Bmpr2 (Rno)
- BSG: marker via orthology, IEA based on Bsg (Rno)
- BTG2: marker via orthology, IEA based on Btg2 (Rno)
- C3: marker via orthology, IEA based on C3 (Rno)
- C3AR1: implicated via orthology, IEA based on C3ar1 (Rno)
- C5: implicated via orthology, IEA based on C5 (Rno)
- C5AR1: implicated via orthology, IEA based on C5ar1 (Rno)
- CALCA (calcitonin related polypeptide alpha): implicated via orthology, IEA based on Calca (Rno)
- CARD16: implicated via orthology, IEA based on Casp1 (Rno)
- CASP1: implicated via orthology, IEA based on Casp1 (Rno)
- CASP12: marker via orthology, IEA based on Casp12 (Rno)
- CASP3: implicated via orthology, IEA based on Casp3 (Rno)
- CASP6: marker via orthology, IEA based on Casp6 (Rno)
- CASP9: marker via orthology, IEA based on Casp9 (Rno)
- CAST: marker via orthology, IEA based on Cast (Rno)
- CAT: implicated via orthology, IEA based on Cat (Rno)
- CAV1: marker via orthology, IEA based on Cav1 (Rno)
- CCL11: marker via orthology, IEA based on Ccl11 (Rno)
- CCL13: marker via orthology, IEA based on Ccl11 (Rno)
- CCL2: implicated, IAGP PMID:15308783 | marker via orthology, IEA based on Ccl2 (Rno)
- CCL5 (C-C motif chemokine ligand 5): marker via orthology, IEA based on Ccl5 (Rno)
- CCN2: marker via orthology, IEA based on Ccn2 (Rno)
- CCNB1: marker via orthology, IEA based on Ccnb1 (Rno)
- CCND1: marker via orthology, IEA based on Ccnd1 (Rno)
- CCNE1: marker via orthology, IEA based on Ccne1 (Rno)
- CCNG1: marker via orthology, IEA based on Ccng1 (Rno)
- CD14: marker via orthology, IEA based on Cd14 (Rno)
- CD2AP: marker via orthology, IEA based on Cd2ap (Rno)
- CD40: implicated via orthology, IEA based on Cd40 (Rno)
- CD40LG: implicated via orthology, IEA based on Cd40lg (Rno)
- CD44: marker via orthology, IEA based on Cd44 (Rno)
- CD55: marker via orthology, IEA based on Cd55 (Rno)
- CD59: implicated via orthology, IEA based on Cd59b (Rno)
- CDC42: implicated via orthology, IEA based on Cdc42 (Rno)
- CDK5: implicated via orthology, IEA based on Cdk5 (Rno)
- CDK5R1: marker via orthology, IEA based on Cdk5r1 (Rno)
- CDKN1A: marker via orthology, IEA based on Cdkn1a (Rno)
- CDKN1B: marker via orthology, IEA based on Cdkn1b (Rno)
- CFH: marker via orthology, IEA based on Cfh (Rno)
- CLDN1: marker via orthology, IEA based on Cldn1 (Rno)
- CLDN3: marker via orthology, IEA based on Cldn3 (Rno)
- CLDN4: marker via orthology, IEA based on Cldn4 (Rno)
- CLDN5: marker via orthology, IEA based on Cldn5 (Rno)
- CNR1: implicated via orthology, IEA based on Cnr1 (Rno)
- CREB1: marker via orthology, IEA based on Creb1 (Rno)
- CRHR2: implicated via orthology, IEA based on Crhr2 (Rno)
- CRP: marker via orthology, IEA based on Crp (Rno)
- CSF3: implicated, IDA PMID:9117128
- CSPG4: marker via orthology, IEA based on Cspg4 (Rno)
- CTNS: implicated via orthology, IEA based on ERS1 (Sce)
- CTSB: marker via orthology, IEA based on Ctsb (Rno)
- CX3CL1: implicated via orthology, IEA based on Cx3cl1 (Rno)
- CXCL1: marker via orthology, IEA based on Cxcl1 (Rno)
- CXCL10: marker, IEP PMID:16709871 | marker via orthology, IEA based on Cxcl10 (Rno)
- CXCL12: marker via orthology, IEA based on Cxcl12 (Rno)
- CXCL2: marker via orthology, IEA based on Cxcl1 (Rno), Cxcl2 (Rno)
- CXCL3 (C-X-C motif chemokine ligand 3): marker via orthology, IEA based on Cxcl1 (Rno)
- CXCL5: marker via orthology, IEA based on Cxcl6 (Rno)
- CXCL6: marker via orthology, IEA based on Cxcl6 (Rno)
- CXCR3: marker via orthology, IEA based on Cxcr3 (Rno)
- CXCR4: implicated via orthology, IEA based on Cxcr4 (Rno)
- CYBA (cytochrome b-245 alpha chain): marker via orthology, IEA based on Cyba (Rno)
- CYBB: marker via orthology, IEA based on Cybb (Rno)
- CYP19A1: marker via orthology, IEA based on Cyp19a1 (Rno)
- CYP1A2: marker via orthology, IEA based on Cyp1a2 (Rno)
- CYP2E1: marker via orthology, IEA based on Cyp2e1 (Rno)
- CYSLTR1: marker via orthology, IEA based on Cysltr1 (Rno)
- CYSLTR2: marker via orthology, IEA based on Cysltr2 (Rno)
- DCC: marker via orthology, IEA based on Dcc (Rno)
- DLL4: marker via orthology, IEA based on Dll4 (Rno)
- DSG1: marker via orthology, IEA based on Dsg1 (Rno)
- EDN1: marker via orthology, IEA based on Edn1 (Rno)
- EDN2: marker via orthology, IEA based on Edn2 (Rno)
- EDNRB (endothelin receptor type B): marker via orthology, IEA based on Ednrb (Rno)
- EEF2: marker via orthology, IEA based on Eef2 (Rno)
- EGF: implicated, IDA PMID:16417467
- EGR1: marker via orthology, IEA based on Egr1 (Rno)
- EIF2AK3: implicated via orthology, IEA based on Eif2ak3 (Rno)
- EIF2S1: implicated via orthology, IEA based on Eif2s1 (Rno)
- ENO2: implicated via orthology, IEA based on Eno2 (Rno)
- EP300: marker via orthology, IEA based on Ep300 (Rno)
- EPAS1: marker via orthology, IEA based on Epas1 (Rno)
- EPHA2: implicated via orthology, IEA based on Epha2 (Rno)
- ERCC1: implicated via orthology, IEA based on Ercc1 (Rno)
- F2: implicated via orthology, IEA based on F2 (Rno)
- F7: implicated, IDA PMID:12095034; IMP PMID:22920553
- FAS: implicated via orthology, IEA based on Fas (Rno)
- FASLG: marker via orthology, IEA based on Faslg (Rno)
- FGF1 (fibroblast growth factor 1): implicated, IMP PMID:16635575 | implicated via orthology, IEA based on Fgf1 (Rno)
- FOS: marker via orthology, IEA based on Fos (Rno)
- FOSL1: marker via orthology, IEA based on Fosl1 (Rno)
- FOSL2 (FOS like 2, AP-1 transcription factor subunit): marker via orthology, IEA based on Fosl2 (Rno)
- GAPDH: marker via orthology, IEA based on Gapdh (Rno)
- GCH1: marker via orthology, IEA based on Gch1 (Rno)
- GH1: implicated, IDA PMID:21439711
- GJA1: marker via orthology, IEA based on Gja1 (Rno)
- GJB2: marker via orthology, IEA based on Gjb2 (Rno)
- GLUD1: marker via orthology, IEA based on Glud1 (Rno)
- GLUD2: marker via orthology, IEA based on Glud1 (Rno)
- GNAI2: marker via orthology, IEA based on Gnai2 (Rno)
- GNAI3: marker via orthology, IEA based on Gnai3 (Rno)
- GPT (glutamic--pyruvic transaminase): marker via orthology, IEA based on Gpt (Rno)
- GPX3: implicated, IMP PMID:29290803
- GRIA1: marker via orthology, IEA based on Gria1 (Rno)
- GRIK2: implicated via orthology, IEA based on Grik2 (Rno)
- GRIK5: implicated via orthology, IEA based on Grik5 (Rno)
- GRIN2A: marker via orthology, IEA based on Grin2a (Rno)
- GRIN2B (glutamate ionotropic receptor NMDA type subunit 2B): marker via orthology, IEA based on Grin2b (Rno)
- GSR: marker via orthology, IEA based on Gsr (Rno)
- HIF1A: marker via orthology, IEA based on Hif1a (Rno)
- HMGB1: marker via orthology, IEA based on Hmgb1 (Rno)
- HMGCR (3-hydroxy-3-methylglutaryl-CoA reductase): implicated via orthology, IEA based on Hmgcr (Rno)
- HMOX1: implicated via orthology, IEA based on Hmox1 (Rno)
- HP: marker via orthology, IEA based on Hp (Rno)
- HPR: marker via orthology, IEA based on Hp (Rno)
- HRH3 (histamine receptor H3): implicated via orthology, IEA based on Hrh3 (Rno)
- HSPA1B: marker via orthology, IEA based on Hspa1a (Rno) | marker, IEP PMID:10965299
- HSPA5: implicated via orthology, IEA based on Hspa5 (Rno)
- HTR1B: marker via orthology, IEA based on Htr1b (Rno)
- ICAM1: implicated via orthology, IEA based on Icam1 (Rno)
- IFNG: marker via orthology, IEA based on Ifng (Rno)
- IL10: implicated, IDA PMID:16141682 | implicated via orthology, IEA based on Il10 (Rno)
- IL13: implicated, IDA PMID:18354382 | marker via orthology, IEA based on Il13 (Rno)
- IL18: marker via orthology, IEA based on Il18 (Rno)
- IL6: implicated via orthology, IEA based on Il6 (Rno)
- IRF1: marker via orthology, IEA based on Irf1 (Rno)
- ITGA2B: implicated via orthology, IEA based on Itga2b (Rno)
- ITGAV: implicated via orthology, IEA based on Itgav (Rno)
- ITGB3 (integrin subunit beta 3): implicated via orthology, IEA based on Itgb3 (Rno)
- JAK2 (Janus kinase 2): implicated via orthology, IEA based on Jak2 (Rno)
- KCNJ8 (potassium inwardly rectifying channel subfamily J member 8): implicated via orthology, IEA based on Kcnj8 (Rno)
- KCNN4: implicated via orthology, IEA based on Kcnn4 (Rno)
- KDR: marker via orthology, IEA based on Kdr (Rno)
- KEAP1: marker via orthology, IEA based on Keap1 (Rno)
- KIT: marker via orthology, IEA based on Kit (Rno)
- KITLG: marker via orthology, IEA based on Kitlg (Rno)
- KLK1: marker via orthology, IEA based on Klk1 (Rno)
- KLK2: marker via orthology, IEA based on Klk1 (Rno)
- KLK3: marker via orthology, IEA based on Klk1 (Rno)
- LBP (lipopolysaccharide binding protein): marker via orthology, IEA based on Lbp (Rno)
- LDLR: marker via orthology, IEA based on Ldlr (Rno)
- LEP: implicated via orthology, IEA based on Lep (Rno)
- LIPC: marker via orthology, IEA based on Lipc (Rno)
- LONP1: implicated via orthology, IEA based on Lonp1 (Rno)
- MANF: marker via orthology, IEA based on Manf (Rno)
- MAP1LC3A (microtubule associated protein 1 light chain 3 alpha): marker via orthology, IEA based on Map1lc3a (Rno)
- MAP2: marker via orthology, IEA based on Map2 (Rno)
- MAPK8: implicated via orthology, IEA based on Mapk8 (Rno)
- MAPK8IP3: implicated via orthology, IEA based on Mapk8ip3 (Rno)
- MB: implicated, IDA PMID:12788661
- MBL2: implicated, IDA PMID:15882434; IAGP PMID:19477015
- MET: marker via orthology, IEA based on Met (Rno)
- MIR21 (microRNA 21): marker via orthology, IEA based on Mir21 (Rno)
- MMP14: implicated via orthology, IEA based on Mmp14 (Rno)
- MMP3: marker via orthology, IEA based on Mmp3 (Rno)
- MMP9: implicated via orthology, IEA based on Mmp9 (Rno)
- MPO: marker via orthology, IEA based on Mpo (Rno)
- MT-ATP6: marker via orthology, IEA based on Mt-atp6 (Rno)
- MT-ATP8: marker via orthology, IEA based on Mt-atp8 (Rno)
- MT-CYB: marker via orthology, IEA based on Mt-cyb (Rno)
- MTHFR: implicated, IAGP PMID:17719079
- MTOR: implicated via orthology, IEA based on Mtor (Rno)
- MUC1: marker via orthology, IEA based on Muc1 (Rno)
- MUC13: marker via orthology, IEA based on Muc13 (Rno)
- MUC2: marker via orthology, IEA based on Muc2 (Rno)
- NES: marker via orthology, IEA based on Nes (Rno)
- NFKBIA: marker via orthology, IEA based on Nfkbia (Rno)
- NOD2: marker via orthology, IEA based on Nod2 (Rno)
- NOS1: implicated via orthology, IEA based on Nos1 (Rno)
- NOS2: marker via orthology, IEA based on Nos2 (Rno)
- NOS3: implicated via orthology, IEA based on Nos3 (Rno)
- NOX4: marker via orthology, IEA based on Nox4 (Rno)
- NPY: marker via orthology, IEA based on Npy (Rno)
- NQO1: marker via orthology, IEA based on Nqo1 (Rno)
- NR1H4: marker via orthology, IEA based on Nr1h4 (Rno)
- OGA: implicated via orthology, IEA based on Oga (Rno)
- OPRM1: marker via orthology, IEA based on Oprm1 (Rno)
- OTC (ornithine transcarbamylase): marker via orthology, IEA based on Otc (Rno)
- OXT (oxytocin/neurophysin I prepropeptide): implicated via orthology, IEA based on Oxt (Rno)
- PARG: implicated via orthology, IEA based on Parg (Rno)
- PARP1: marker via orthology, IEA based on Parp1 (Rno)
- PCSK2: marker via orthology, IEA based on Pcsk2 (Rno)
- PDE5A: implicated via orthology, IEA based on Pde5a (Rno)
- PECAM1: implicated via orthology, IEA based on Pecam1 (Rno)
- PF4: implicated via orthology, IEA based on Pf4 (Rno)
- PF4V1: implicated via orthology, IEA based on Pf4 (Rno)
- PIK3R1: marker via orthology, IEA based on Pik3r1 (Rno)
- PKLR: marker via orthology, IEA based on Pklr (Rno)
- PLA2G4A: implicated via orthology, IEA based on Pla2g4a (Rno)
- PLAT: implicated via orthology, IEA based on Plat (Rno)
- PLAU: marker via orthology, IEA based on Plau (Rno)
- PLD2: marker via orthology, IEA based on Pld2 (Rno)
- PNMT: marker, IEP PMID:21061149
- POLR2A: marker via orthology, IEA based on Polr2a (Rno)
- PPP1R15A: marker, IEP PMID:20965186
- PPP3CA: implicated via orthology, IEA based on Ppp3ca (Rno)
- PRKCA: marker via orthology, IEA based on Prkca (Rno)
- PROC: implicated, IDA PMID:10903607; IDA PMID:15187522
- PRSS1: marker via orthology, IEA based on Prss2 (Rno)
- PRSS3: marker via orthology, IEA based on Prss2 (Rno)
- PTAFR (platelet activating factor receptor): implicated via orthology, IEA based on Ptafr (Rno)
- PTEN: implicated via orthology, IEA based on Pten (Rno)
- PTGES (prostaglandin E synthase): marker via orthology, IEA based on Ptges (Rno)
- PTGS1: implicated, IDA PMID:16385084
- PTGS2: implicated via orthology, IEA based on Ptgs2 (Rno)
- PTK2: marker via orthology, IEA based on Ptk2 (Rno)
- PTK2B: implicated via orthology, IEA based on Ptk2b (Rno)
- RELA: marker via orthology, IEA based on Rela (Rno)
- S100B: marker via orthology, IEA based on S100b (Rno)
- SCFD1: marker via orthology, IEA based on Scfd1 (Rno)
- SCNN1A: implicated via orthology, IEA based on mec-4 (Cel)
- SCNN1B: implicated via orthology, IEA based on mec-4 (Cel)
- SCNN1D: implicated via orthology, IEA based on mec-4 (Cel)
- SCNN1G (sodium channel epithelial 1 subunit gamma): implicated via orthology, IEA based on mec-4 (Cel)
- SELE: marker via orthology, IEA based on Sele (Rno)
- SELL: marker via orthology, IEA based on Sell (Rno)
- SELP: marker via orthology, IEA based on Selp (Rno)
- SERPINC1: marker via orthology, IEA based on Serpinc1 (Rno)
- SERPINE1: implicated via orthology, IEA based on Serpine1 (Rno)
- SERPINE2: marker via orthology, IEA based on Serpine2 (Rno)
- SERPING1: implicated, IDA PMID:23991040
- SF1: implicated via orthology, IEA based on Sf1 (Rno)
- SFTPC: implicated via orthology, IEA based on Sftpc (Rno)
- SI: marker via orthology, IEA based on Si (Rno)
- SIAH1 (siah E3 ubiquitin protein ligase 1): marker via orthology, IEA based on Siah1 (Rno)
- SIGMAR1: implicated via orthology, IEA based on Sigmar1 (Rno)
- SLC2A1: marker via orthology, IEA based on Slc2a1 (Rno)
- SLC2A14: marker via orthology, IEA based on Slc2a3 (Rno)
- SLC2A3: marker via orthology, IEA based on Slc2a3 (Rno)
- SLC30A4 (solute carrier family 30 member 4): marker via orthology, IEA based on Slc30a4 (Rno)
- SLC34A1: marker via orthology, IEA based on Slc34a1 (Rno)
- SLC6A11: marker via orthology, IEA based on Slc6a11 (Rno)
- SLC8A1: marker via orthology, IEA based on Slc8a1 (Rno)
- SLC8A2: marker via orthology, IEA based on Slc8a2 (Rno)
- SLC8A3: marker via orthology, IEA based on Slc8a3 (Rno)
- SLC9A1: implicated via orthology, IEA based on Slc9a1 (Rno)
- SLCO1B1: marker via orthology, IEA based on Slco1b2 (Rno)
- SLCO1B3: marker via orthology, IEA based on Slco1b2 (Rno)
- SLCO1B7: marker via orthology, IEA based on Slco1b2 (Rno)
- SLK: marker via orthology, IEA based on Slk (Rno)
- SOCS1: marker via orthology, IEA based on Socs1 (Rno)
- SOCS3 (suppressor of cytokine signaling 3): implicated via orthology, IEA based on Socs3 (Rno)
- SOCS4: marker via orthology, IEA based on Socs4 (Rno)
- SOD2 (superoxide dismutase 2): implicated, IDA PMID:15087276 | marker via orthology, IEA based on Sod2 (Rno)
- SRC: marker via orthology, IEA based on Src (Rno)
- STAT1: implicated via orthology, IEA based on Stat1 (Rno)
- STAT2: marker via orthology, IEA based on Stat2 (Rno)
- STAT5A: marker via orthology, IEA based on Stat5a (Rno)
- STAT5B: marker via orthology, IEA based on Stat5b (Rno)
- STAT6: marker via orthology, IEA based on Stat6 (Rno)
- STC1: marker via orthology, IEA based on Stc1 (Rno)
- STC2 (stanniocalcin 2): marker via orthology, IEA based on Stc2 (Rno)
- SULT1E1: marker via orthology, IEA based on Sult1e1 (Rno)
- TBXAS1: implicated via orthology, IEA based on Tbxas1 (Rno)
- TFAM: implicated via orthology, IEA based on Tfam (Rno)
- TGFBR2: marker via orthology, IEA based on Tgfbr2 (Rno)
- TH: marker, IEP PMID:21061149
- THBD: marker via orthology, IEA based on Thbd (Rno)
- TIMP3: marker via orthology, IEA based on Timp3 (Rno)
- TJP1: marker via orthology, IEA based on Tjp1 (Rno)
- TLR2 (toll like receptor 2): marker via orthology, IEA based on Tlr2 (Rno)
- TLR3: marker via orthology, IEA based on Tlr3 (Rno)
- TLR4: marker via orthology, IEA based on Tlr4 (Rno)
- TMBIM6 (transmembrane BAX inhibitor motif containing 6): marker via orthology, IEA based on Tmbim6 (Rno)
- TNF: marker via orthology, IEA based on Tnf (Rno)
- TNFRSF1A: implicated via orthology, IEA based on Tnfrsf1a (Rno)
- TP53: marker via orthology, IEA based on Tp53 (Rno)
- TRAF6: marker via orthology, IEA based on Traf6 (Rno)
- TREM1: implicated via orthology, IEA based on Trem1 (Rno)
- TRPC6: implicated via orthology, IEA based on Trpc6 (Rno)
- TRPM7: marker via orthology, IEA based on Trpm7 (Rno)
- TXN: marker via orthology, IEA based on Txn1 (Rno)
- TXN2: marker via orthology, IEA based on Txn2 (Rno)
- TXNRD1 (thioredoxin reductase 1): marker via orthology, IEA based on Txnrd1 (Rno)
- TXNRD2: marker via orthology, IEA based on Txnrd2 (Rno)
- VCAM1: marker via orthology, IEA based on Vcam1 (Rno)
- VEGFC: marker via orthology, IEA based on Vegfc (Rno)
- VWF: marker via orthology, IEA based on Vwf (Rno)
- XDH: marker via orthology, IEA based on Xdh (Rno)
- ZNF354A (zinc finger protein 354A): marker via orthology, IEA based on Zfp354a (Rno)
